Gene list: PMC3253802-pone.0029922.s001.pdf-96-ZFP90 ZFP90
Species: Homo sapiens
Database: Enrichr library Rummagene transcription factors
Study: PMC3253802
Set type: gene sets mined from supplementary tables of open-access papers
Resource: https://rummagene.com/

Genes (23):
ABCA5, ACADS, GABBR1, GANAB, HSD17B1, HYAL1, LTBP4, MADCAM1, MELTF, MST1R, OR52K1, OR52K2, PBXIP1, PDAP1, SARDH, SFTPA1, SFTPA2, SH3BGR, ST3GAL4, TAOK3, TEF, WHRN, ZSWIM8
